# cranioectodermal dysplasia 2

Organism: Drosophila melanogaster
Source: Alliance of Genome Resources disease annotations
Evidence codes: IEA electronic annotation

A cranioectodermal dysplasia that has material basis in compound heterozygous mutation in the WDR35 gene on chromosome 2p24.

Associated genes (1):
- Oseg4 (Outer segment 4): implicated via orthology, IEA based on WDR35 (Hsa)

Identifier: DOID:0080804
Synonyms: CED2
Parent terms: is a cranioectodermal dysplasia
